Organism: Homo sapiens
Source: miEAA, NPInter mature

microRNAs (16):
hsa-miR-103a-2-5p, hsa-miR-107, hsa-miR-1229-3p, hsa-miR-1255b-5p, hsa-miR-143-3p, hsa-miR-205-3p, hsa-miR-218-1-3p, hsa-miR-31-3p, hsa-miR-3132, hsa-miR-4770, hsa-miR-511-5p, hsa-miR-555, hsa-miR-6088, hsa-miR-612, hsa-miR-629-3p, hsa-miR-765

microRNA set: SLC35B2
